Organism: Escherichia coli K-12
Source: Gene Ontology annotations
Aspect: biological process
Evidence codes: IMP mutant phenotype

Genes annotated directly (1):
- fruK (1-phosphofructokinase): acts upstream of or within, IMP PMID:4579702

GO term: fructose catabolic process
The chemical reactions and pathways resulting in the breakdown of fructose, the ketohexose arabino-2-hexulose.
Identifier: GO:0006001
Synonyms: fructose breakdown; fructose catabolism; fructose degradation
Parent terms: is a fructose metabolic process; is a hexose catabolic process
